# Kinome_569

Organism: Homo sapiens
Source: DSigDB
Evidence: kinase inhibitor profiling, Roche panel

Targets (6):
- AURKB (aurora kinase B): Ki 12.5893 nM
- AXL (AXL receptor tyrosine kinase): Ki 12.5893 nM
- FLT1 (fms related receptor tyrosine kinase 1): Ki 1.58489 nM
- FLT3 (fms related receptor tyrosine kinase 3): Ki 1.25893 nM
- KDR (kinase insert domain receptor): Ki 3.98107 nM
- RET (ret proto-oncogene): Ki 10.0 nM
